# Primary Lesion

Organism: Homo sapiens
Source: Harmonizome dataset DisGeNET Gene-Phenotype Associations
Set type: phenotype
Association: gene-phenotype associations curated from genetic association studies
Measurement: genetic association by data aggregation from genome-wide association and other genetic association studies

Genes (68):
ABCB1, ABCC1, ABCC3, ADAM9, AKR1C3, ALK, BLM, BRAF, BRCA1, BRCA2, CCL5, CCND1, CD44, CDKN2A, CEACAM1, CXCR4, DCTN6, EGFR, EML4, ERBB2, ESR1, FGF3, FN1, FOLH1, FOXA1,
GRPR, HMGB1, IFI27, INTS2, KIT, KLK3, KRAS, KRT19, LCK, MARCKSL1, MCC, MGMT, NPEPPS, PLAG1, POMC, POSTN, PROM1, PROS1, PSAT1, PSMD9, PTP4A3, RET, ROS1, RPN2, S100A6,
S100B, SERPINE1, SMAD4, SMR3B, SMUG1, SST, STAT3, TACR3, TBC1D9, TICAM2, TMED7, TMED7-TICAM2, TP53, TYRP1, UROD, VIM, WLS, ZNRD2

Link: https://www.disgenet.org/browser/0/1/0/C1402294
